Organism: Homo sapiens
Source: Enrichr library PFOCR Pathways 2023
Set type: genes read from a pathway figure of a published paper
Resource: https://pfocr.wikipathways.org/

Genes (12):
BTK, SPARC, TRAF6, MSX2, DAP, BLNK, DLX5, IHH, TEC, FOS, SYK, RUNX2

Gene list: PMC5046039 F3
Study: PMC5046039
